Organism: Homo sapiens
Source: Harmonizome dataset PFOCR Pathway Figure Associations 2024
Set type: pathway
Association: protein-pathway associations extracted from figures in published literature
Measurement: association by literature curation

Genes (7):
IFI35, IFI6, IRF9, JAK1, PIAS1, STAT1, STAT2

Gene set: PMC2949777__F5
JAK/STAT pathway in infected EPCs (Pathway Figure Optical Character Recognition, )
Study: PMC2949777
Link: https://pfocr.wikipathways.org/figures/PMC2949777__F5.html
